Organism: Escherichia coli K-12 MG1655
Source: iModulonDB, dataset modulome
Method: independent component analysis of an RNA expression compendium
Expression variance explained: 0.45%

Member genes:
- insH-1 (b0259): CP4-6 prophage; IS5 transposase and trans-activator [Replication, recombination and repair]
- insA-2 (b0265): IS1 protein InsA [Replication, recombination and repair]
- insA-3 (b0275): IS1 protein InsA [Replication, recombination and repair]
- insF-2 (b0372): IS3 element protein InsF [Replication, recombination and repair]
- insE-2 (b0373): IS3 element protein InsE [Replication, recombination and repair]
- insH-2 (b0552): DLP12 prophage; IS5 transposase and trans-activator [Replication, recombination and repair]
- insH-3 (b0656): IS5 transposase and trans-activator [Replication, recombination and repair]
- insF-4 (b1026): IS3 element protein InsF [Replication, recombination and repair]
- insE-4 (b1027): IS3 element protein InsE [Replication, recombination and repair]
- pinR (b1374): Rac prophage; putative site-specific recombinase [Replication, recombination and repair]
- ynaE (b1375): Rac prophage; uncharacterized protein YnaE [Transcription]
- insD-2 (b1402): IS2 insertion element protein InsB [Replication, recombination and repair]
- insC-2 (b1403): IS2 insertion element repressor InsA [Replication, recombination and repair]
- tfaQ (b1546): Qin prophage; putative tail fiber assembly protein TfaQ [Function unknown]
- insA-5 (b1894): IS1 protein InsA [Replication, recombination and repair]
- insH-6 (b1994): CP4-44 prophage; IS5 transposase and trans-activator [Replication, recombination and repair]
- insD-3 (b1996): CP4-44 prophage; IS2 insertion element protein InsB [Replication, recombination and repair]
- insC-3 (b1997): CP4-44 prophage; IS2 insertion element repressor InsA [Replication, recombination and repair]
- insH-7 (b2030): IS5 transposase and trans-activator [Replication, recombination and repair]
- insH-8 (b2192): IS5 transposase and trans-activator [Replication, recombination and repair]
- insD-4 (b2860): IS2 insertion element protein InsB [Replication, recombination and repair]
- insC-4 (b2861): IS2 insertion element repressor InsA [Replication, recombination and repair]
- insH-10 (b3218): IS5 transposase and trans-activator [Replication, recombination and repair]
- insH-11 (b3505): IS5 transposase and trans-activator [Replication, recombination and repair]
- yzfA (b4223): putative YjfA
- insI-3 (b4284): KpLE2 phage-like element; IS30 transposase [Replication, recombination and repair]
- insA9 (b4709): IS1 repressor TnpA [Replication, recombination and repair]
- insB9 (b4710): IS1 transposase B [Replication, recombination and repair]

iModulon: IS Elements iModulon
Function: Unknown
Category: Unknown
